Organism: Homo sapiens
Source: MSigDB 2026.2.Hs, GO biological process

Members (17):
ADCYAP1R1 ASPH CALCA CAV1 CD4 EPO GRIN1 NOS1 P2RX2 P2RX3 P2RX4 P2RX5 P2RX7 PLA2G1B PML TMBIM6 TRPC3

Gene list: GOBP_REGULATION_OF_CALCIUM_ION_TRANSPORT_INTO_CYTOSOL
regulation of calcium ion transport into cytosol
Exact source: GO:0010522
